# t-circle formation

Organism: Danio rerio
Source: Gene Ontology annotations
Aspect: biological process
Evidence codes: IEA electronic annotation

A telomere maintenance process that results in the formation of a telomeric circle, or t-circle. A t-circle is an extrachromosomal duplex or single-stranded circular DNA molecule composed of t-arrays. T-circles are involved in the control of telomere length via alternative-lengthening of telomeres (ALT) pathway and telomere rapid deletion (TRD).

Genes annotated directly (1):
- slx4 (SLX4 structure-specific endonuclease subunit homolog (S. cerevisiae)): involved in, IEA

Identifier: GO:0090656
Synonyms: telomeric circle formation
Parent terms: is a formation of extrachromosomal circular DNA; part of telomere maintenance via telomere trimming
